# positive regulation of cytoplasmic translational initiation

Organism: Macaca mulatta
Source: Gene Ontology annotations
Aspect: biological process
Evidence codes: IBA biological aspect of ancestor; IEA electronic annotation

Any process that activates or increases the frequency, rate or extent of cytoplasmic translational initiation.

Genes annotated directly (1):
- SH3BGRL (SH3 domain binding glutamate rich protein like): involved in, IBA; IEA

Further genes annotated to more specific terms (5):
- NCK1 (NCK adaptor protein 1)
- PKP1 (plakophilin 1)
- YTHDF2 (YTH N6-methyladenosine RNA binding protein F2)
- AKT2 (AKT serine/threonine kinase 2)
- METTL3 (methyltransferase 3, N6-adenosine-methyltransferase complex catalytic subunit)

Identifier: GO:1904690
Synonyms: up regulation of cytoplasmic translational initiation; up-regulation of cytoplasmic translational initiation; upregulation of cytoplasmic translational initiation
Parent terms: is a positive regulation of translational initiation; is a regulation of cytoplasmic translational initiation
Regulates: positively regulates cytoplasmic translational initiation
Child terms with annotated genes: positive regulation of cap-dependent translational initiation (3); positive regulation of cap-independent translational initiation (3)
